GO term: protein catabolic process
Species: Mus musculus
Database: Gene Ontology annotations
Description: The chemical reactions and pathways resulting in the breakdown of a protein by the destruction of the native, active configuration, with or without the hydrolysis of peptide bonds.
Identifier: GO:0030163
Synonyms: cellular protein breakdown; cellular protein catabolic process; cellular protein catabolism; cellular protein degradation; protein breakdown; protein catabolism
Parent terms: is a macromolecule catabolic process; is a protein metabolic process
Child terms with annotated genes: acrosome matrix dispersal (1); protein quality control for misfolded or incompletely synthesized proteins (32); glycoprotein catabolic process (41); protein catabolic process in the vacuole (21); epidermal growth factor catabolic process (2); proteasomal protein catabolic process (561); modification-dependent protein catabolic process (646); low-density lipoprotein particle receptor catabolic process (1); mitochondrial protein catabolic process (8); lipoprotein catabolic process (15); chaperone-mediated autophagy (10); protein catabolic process at synapse (7); insulin catabolic process (5)
Aspect: biological process
Further genes annotated only to more specific terms: 742
Evidence codes: IBA biological aspect of ancestor; IDA direct assay; IEA electronic annotation; IGI genetic interaction; IMP mutant phenotype; ISA sequence alignment; ISO sequence orthology; ISS sequence or structural similarity; NAS non-traceable author statement; TAS traceable author statement

Genes annotated directly (82):
- Cln8 (CLN8 transmembrane ER and ERGIC protein): acts upstream of or within, IMP (occurs in motor neuron; occurs in spinal cord) PMID:8389815
- Uchl3 (ubiquitin carboxyl-terminal esterase L3 (ubiquitin thiolesterase)): involved in, IDA PMID:21762696; IBA; ISO
- Mmp20 (matrix metallopeptidase 20 (enamelysin)): acts upstream of or within, IMP (occurs in enamel organ) PMID:22243248
- Pdlim2 (PDZ and LIM domain 2): involved in, IMP PMID:29934320
- Ubr4 (ubiquitin protein ligase E3 component n-recognin 4): acts upstream of or within, IMP PMID:37871017
- Ctss (cathepsin S): involved in, IMP PMID:22952693; IBA; IEA; ISO
- Notch1 (notch 1): involved in, IDA (part of T-helper 17 type immune response; has input Notch1) PMID:28561022
- Cts8 (cathepsin 8): acts upstream of or within, IMP (occurs in cardiovascular system) PMID:18776147; IMP (occurs in spiral artery) PMID:18776147 | involved in, IBA; ISO
- Cblc (Cbl proto-oncogene c): acts upstream of or within, IDA PMID:18753381 | involved in, IEA
- Rnf123 (ring finger protein 123): involved in, IBA; IEA
- Bloc1s2 (biogenesis of lysosomal organelles complex-1, subunit 2): involved in, IMP (occurs in lysosome; has input Notch1) PMID:27719760
- Mmp3 (matrix metallopeptidase 3): involved in, IMP (has input Park7; occurs in neuron of the substantia nigra; part of cellular response to oxidative stress) PMID:20969476
- Stim1 (stromal interaction molecule 1): acts upstream of or within, IMP (has input Arpp21) PMID:38467629
- Klhl2 (kelch-like 2, Mayven): involved in, IMP PMID:28414128; IEA
- Cul3 (cullin 3): involved in, IMP PMID:25250572
- Rbx1 (ring-box 1): acts upstream of or within, IMP PMID:15601820
- Fbxo24 (F-box protein 24): acts upstream of or within, IDA PMID:38470475
- Dcaf5 (DDB1 and CUL4 associated factor 5): acts upstream of or within, IMP PMID:38538798
- Atg7 (autophagy related 7): acts upstream of or within, IMP (occurs in liver) PMID:15866887
- Lnpep (leucyl/cystinyl aminopeptidase): acts upstream of or within, IMP PMID:11884418
- Ctsl (cathepsin L): involved in, IMP PMID:12782676; IBA; ISO
- Card19 (caspase recruitment domain family, member 19): acts upstream of or within, IDA (has input Bcl10) PMID:32763502
- Ankrd11 (ankyrin repeat domain 11): acts upstream of or within, IMP PMID:25413698
- Clpx (caseinolytic mitochondrial matrix peptidase chaperone subunit): involved in, ISS; IBA; ISO
- Traf2 (TNF receptor-associated factor 2): acts upstream of or within, IMP PMID:12958312
- Ark2c (arkadia (RNF111) C-terminal like ring finger ubiquitin ligase 2C): acts upstream of or within, IDA PMID:23610558
- Cast (calpastatin): acts upstream of or within, ISA PMID:11673859
- Vhl (von Hippel-Lindau tumor suppressor): acts upstream of or within, IMP (occurs in fibroblast; has input Hif1a) PMID:12832481
- P2rx7 (purinergic receptor P2X, ligand-gated ion channel, 7): acts upstream of or within, IDA PMID:11489964
- Psmb1 (proteasome (prosome, macropain) subunit, beta type 1): involved in, IEA; IBA
- Gpr108 (G protein-coupled receptor 108): acts upstream of or within, IGI with Smurf1 PMID:37330913
- Ntaq1 (N-terminal glutamine amidase 1): involved in, NAS PMID:19560421
- Armc5 (armadillo repeat containing 5): acts upstream of or within, ISS PMID:39491648
- Btrc (beta-transducin repeat containing protein): acts upstream of or within, IMP PMID:12843402
- Smurf1 (SMAD specific E3 ubiquitin protein ligase 1): acts upstream of or within, IGI with Gpr108 PMID:37330913
- Acr (acrosin prepropeptide): involved in, IBA; ISO; IEA
- Ide (insulin degrading enzyme): involved in, IMP (occurs in microglial cell; occurs in extracellular region; part of amyloid-beta clearance; has input App) PMID:20876579; ISS; ISO; IEA
- Axin1 (axin 1): acts upstream of or within, IDA PMID:12717450
- Bcas2 (BCAS2 pre-mRNA processing factor): acts upstream of or within, IMP PMID:34972250
- Nlrp1b (NLR family, pyrin domain containing 1B): acts upstream of or within, IMP (has input Nlrp1b) PMID:23230290; IMP (has input Il1b) PMID:23230290
- Il17ra (interleukin 17 receptor A): involved in, IDA (part of T-helper 17 type immune response; has input Notch1) PMID:28561022
- Casp7 (caspase 7): acts upstream of or within, ISO | involved in, ISO; IEA
- Ctsk (cathepsin K): involved in, IMP PMID:12782676; IBA; IEA; ISO
- Rnf220 (ring finger protein 220): acts upstream of or within, IDA (has input Wdr5) PMID:39526890
- Gusb (glucuronidase, beta): acts upstream of or within, IMP (has input Eln) PMID:21944884
- Gm12610 (predicted gene 12610): acts upstream of or within, IMP (has input Il33) PMID:31674275
- Epg5 (ectopic P-granules 5 autophagy tethering factor): acts upstream of or within, IMP PMID:31628468
- Cd2ap (CD2-associated protein): acts upstream of or within, IMP PMID:14512504; IDA PMID:18753381; IMP PMID:22809625 | involved in, IEA
- Sqstm1 (sequestosome 1): acts upstream of or within, ISO | involved in, ISS; IEA; ISO
- Cul2 (cullin 2): acts upstream of or within, IMP PMID:15601820 | involved in, IEA
- Ext1 (exostosin glycosyltransferase 1): acts upstream of or within, IMP (has input Bmp4) PMID:22556407
- Nqo1 (NAD(P)H dehydrogenase, quinone 1): involved in, IDA PMID:29934320
- Afg3l1 (AFG3-like AAA ATPase 1): involved in, ISS
- Gm11690 (predicted gene 11690): acts upstream of or within, IMP (has input Ctbp1) PMID:34435359
- Rnf170 (ring finger protein 170): acts upstream of or within, IMP PMID:31076723
- Utp25 (UTP25 small subunit processome component): involved in, ISS; ISO
- Syvn1 (synovial apoptosis inhibitor 1, synoviolin): involved in, IMP (has input Atf6) PMID:20160352
- Trim24 (tripartite motif-containing 24): involved in, IMP PMID:19556538; IEA; ISO
- Scap (SREBF chaperone): acts upstream of or within, IDA PMID:39491648; ISS PMID:39491648
- Dennd3 (DENN domain containing 3): involved in, IMP PMID:21718402
- Akt1 (Akt serine/threonine kinase 1): acts upstream of or within, IDA PMID:12145204
- Spg11 (SPG11, spatacsin vesicle trafficking associated): acts upstream of or within, IMP PMID:37871017
- Gzmb (granzyme B): involved in, ISS; ISO
- Ube4b (ubiquitination factor E4B): acts upstream of or within, IMP PMID:16314518
- Klhl3 (kelch-like 3): involved in, IMP PMID:23576762; IMP PMID:25313067; IEA
- Klk4 (kallikrein related-peptidase 4 (prostase, enamel matrix, prostate)): acts upstream of or within, IMP (occurs in enamel organ) PMID:22243248
- Psmb3 (proteasome (prosome, macropain) subunit, beta type 3): acts upstream of or within, TAS PMID:10436176 | involved in, IEA
- Ctsr (cathepsin R): acts upstream of or within, ISA PMID:11004518 | involved in, IBA
- Ctsb (cathepsin B): involved in, IMP PMID:12782676; IBA; ISO; IEA
- Lyset (lysosomal enzyme trafficking factor): acts upstream of or within, IMP PMID:36074821
- Fzr1 (fizzy and cell division cycle 20 related 1): acts upstream of or within, IMP (has input Ccnb2) PMID:23541922
- Casp8 (caspase 8): involved in, IDA PMID:32971525; IEA; ISO
- Ppt1 (palmitoyl-protein thioesterase 1): acts upstream of or within, IMP (occurs in brain; has input Gap43) PMID:16368712
- Dpp7 (dipeptidylpeptidase 7): involved in, IBA; ISO; IEA
- Stim2 (stromal interaction molecule 2): acts upstream of or within, IMP (has input Arpp21) PMID:38467629
- Prkn (parkin RBR E3 ubiquitin protein ligase): involved in, IMP (has input Zfp746; occurs in striatum; has input Zfp746; occurs in midbrain) PMID:21376232
- Camk4 (calcium/calmodulin-dependent protein kinase IV): acts upstream of or within, IMP (has input Arpp21) PMID:38467629
- Pja1 (praja ring finger ubiquitin ligase 1): acts upstream of or within, IDA PMID:11959851
- Pgpep1 (pyroglutamyl-peptidase I): involved in, IBA; ISO; IEA
- Psma6 (proteasome subunit alpha 6): involved in, IEA; ISS; ISO
- Rab12 (RAB12, member RAS oncogene family): involved in, IMP PMID:21718402
- Lgmn (legumain): involved in, IMP PMID:17350006; IEA; IBA

Genes annotated directly: involved in, IEA; ISO (8):
- Adamts12 (ADAM metallopeptidase with thrombospondin type 1 motif 12)
- Adamts7 (ADAM metallopeptidase with thrombospondin type 1 motif 7)
- Chek2 (checkpoint kinase 2)
- Htra2 (HtrA serine peptidase 2)
- Lonp1 (lon peptidase 1, mitochondrial)
- Mdm2 (MDM2 proto-oncogene)
- Mmp14 (matrix metallopeptidase 14 (membrane-inserted))
- Rnf5 (ring finger protein 5)

Genes annotated directly: involved in, ISO (34):
- Capn1 (calpain 1)
- Capn10 (calpain 10)
- Capns1 (calpain, small subunit 1)
- Casp12 (caspase 12)
- Cma1 (chymase 1, mast cell)
- Cma2 (chymase 2, mast cell)
- Cpb2 (carboxypeptidase B2)
- Ctrb1 (chymotrypsinogen B1)
- Cts3 (cathepsin 3)
- Ctsd (cathepsin D)
- Dab2ip (disabled 2 interacting protein)
- Dpp3 (dipeptidylpeptidase 3)
- Dpp4 (dipeptidylpeptidase 4)
- Erap1 (endoplasmic reticulum aminopeptidase 1)
- Folh1 (folate hydrolase 1)
- Gzmc (granzyme C)
- Lamp2 (lysosomal-associated membrane protein 2)
- Mcpt9 (mast cell protease 9)
- Mcptl (mast cell protease-like)
- Mmp13 (matrix metallopeptidase 13)
- Mmp8 (matrix metallopeptidase 8)
- Mmp9 (matrix metallopeptidase 9)
- Nln (neurolysin (metallopeptidase M3 family))
- Pappa (pregnancy-associated plasma protein A)
- Plg (plasminogen)
- Prep (prolyl endopeptidase)
- Proc (protein C)
- Ripk1 (receptor (TNFRSF)-interacting serine-threonine kinase 1)
- Siah1a (siah E3 ubiquitin protein ligase 1A)
- Siah1b (siah E3 ubiquitin protein ligase 1B)
- Slc6a8 (solute carrier family 6 (neurotransmitter transporter, creatine), member 8)
- St14 (suppression of tumorigenicity 14 (colon carcinoma))
- Tpp1 (tripeptidyl peptidase I)
- Tpp2 (tripeptidyl peptidase II)

Genes annotated directly: involved in, IBA (11):
Ctsf Cts7 Ctso Ctsw Rspry1 Pitrm1 Ctsh Ctsz Ctsc Uchl1 4930486L24Rik

Genes annotated directly: involved in, IEA (24):
- Enc1 (ectodermal-neural cortex 1)
- Gba1 (glucosylceramidase beta 1)
- Klhl25 (kelch-like 25)
- Lonp2 (lon peptidase 2, peroxisomal)
- Psma1 (proteasome subunit alpha 1)
- Psma2 (proteasome subunit alpha 2)
- Psma3 (proteasome subunit alpha 3)
- Psma4 (proteasome subunit alpha 4)
- Psma5 (proteasome subunit alpha 5)
- Psma7 (proteasome subunit alpha 7)
- Psma8 (proteasome subunit alpha 8)
- Psmb10 (proteasome (prosome, macropain) subunit, beta type 10)
- Psmb11 (proteasome (prosome, macropain) subunit, beta type, 11)
- Psmb2 (proteasome (prosome, macropain) subunit, beta type 2)
- Psmb4 (proteasome (prosome, macropain) subunit, beta type 4)
- Psmb5 (proteasome (prosome, macropain) subunit, beta type 5)
- Psmb6 (proteasome (prosome, macropain) subunit, beta type 6)
- Psmb7 (proteasome (prosome, macropain) subunit, beta type 7)
- Psmb8 (proteasome (prosome, macropain) subunit, beta type 8 (large multifunctional peptidase 7))
- Psmb9 (proteasome (prosome, macropain) subunit, beta type 9 (large multifunctional peptidase 2))
- Stub1 (STIP1 homology and U-Box containing protein 1)
- Ubr1 (ubiquitin protein ligase E3 component n-recognin 1)
- Ubr2 (ubiquitin protein ligase E3 component n-recognin 2)
- Zer1 (zyg-11 related, cell cycle regulator)

Genes annotated directly: acts upstream of or within, ISO (10):
Ube2g1, Zdhhc5, Casp1, Irgm2, Igtp, Hspa8, Irgm1, Ube2g2, Siah2, Zdhhc12

Genes annotated directly: involved in, ISS; IEA; ISO (7):
- Afg3l2 (AFG3-like AAA ATPase 2)
- Capn3 (calpain 3)
- Clpp (caseinolytic mitochondrial matrix peptidase proteolytic subunit)
- Fap (fibroblast activation protein)
- Gzma (granzyme A)
- Lrsam1 (leucine rich repeat and sterile alpha motif containing 1)
- Malt1 (MALT1 paracaspase)

Genes annotated directly: involved in, ISO; IEA (10):
Adamts13, Ambp, Capn2, Casp3, Cpa1, Cpn1, Mme, Mmp2, Slc6a17, Slc6a7

Genes annotated directly: involved in, IBA; ISO (4):
BC051665, Ctsj, Ctsm, Uchl4
